Organism: Drosophila melanogaster
Source: Gene Ontology annotations
Aspect: cellular component
Evidence codes: IBA biological aspect of ancestor; IDA direct assay

Genes annotated directly (11):
- CG14511 (uncharacterized protein): located in, IDA PMID:22251795
- CG8708 (uncharacterized protein): located in, IDA PMID:22251795
- CG8841 (uncharacterized protein): is active in, IBA
- fng (fringe): located in, IDA PMID:22251795
- frc (fringe connection): located in, IDA PMID:22251795
- FucTA (alpha1,3-fucosyltransferase A): located in, IDA PMID:22251795
- Glg1 (Golgi complex-localized glycoprotein 1): located in, IDA PMID:12029485; IDA PMID:21835342; IDA PMID:22251795
- Gos28 (Golgi SNARE, 28 kDa): is active in, IBA
- Mgat2 (Mannosyl (alpha-1,6-)-glycoprotein beta-1,2-N-acetylglucosaminyltransferase): located in, IDA PMID:22251795
- senju (senju): located in, IDA PMID:22251795
- Ugalt (UDP-galactose transporter): located in, IDA PMID:22251795

Further genes annotated to more specific terms (1):
Mgat1

GO term: Golgi medial cisterna
The middle Golgi cisterna (or cisternae).
Identifier: GO:0005797
Synonyms: Golgi apparatus medial cisterna
Parent terms: is a Golgi cisterna
Child terms with annotated genes: Golgi medial cisterna membrane (1)
